suckling behavior
Mus musculus, Gene Ontology annotations

Specific behavior of a newborn or infant mammal that results in the derivation of nourishment from the breast.

Identifier: GO:0001967
Synonyms: nursing behavior
Parent terms: is a feeding behavior
Aspect: biological process
Evidence codes: IGI genetic interaction; IMP mutant phenotype; ISO sequence orthology

Genes annotated directly (18):
- Reg2 (regenerating islet-derived 2): acts upstream of or within, IMP PMID:18678917
- Grin2b (glutamate receptor, ionotropic, NMDA2B (epsilon 2)): acts upstream of or within, IMP PMID:8789948
- Hand2 (heart and neural crest derivatives expressed 2): acts upstream of or within, IMP PMID:17531968
- Dach1 (dachshund family transcription factor 1): acts upstream of or within, IMP PMID:11238885
- Aplp2 (amyloid beta precursor-like protein 2): acts upstream of or within, IGI with App PMID:9461064
- Cntfr (ciliary neurotrophic factor receptor): acts upstream of or within, IMP PMID:7585948
- Ubr3 (ubiquitin protein ligase E3 component n-recognin 3): acts upstream of or within, IMP PMID:17462990 | involved in, IMP PMID:17462990
- Pex13 (peroxisomal biogenesis factor 13): acts upstream of or within, IMP PMID:12897163
- Gls (glutaminase): acts upstream of or within, IMP PMID:16641247
- Oxtr (oxytocin receptor): involved in, ISO
- Grin1 (glutamate receptor, ionotropic, NMDA1 (zeta 1)): acts upstream of or within, IMP PMID:10777815; IMP PMID:8313466; IMP PMID:8713451
- Helt (helt bHLH transcription factor): acts upstream of or within, IMP PMID:16968817
- Derl2 (Der1-like domain family, member 2): acts upstream of or within, IMP PMID:21220515
- Phf21a (PHD finger protein 21A): acts upstream of or within, IMP PMID:16684532
- Unc79 (unc-79 homolog): acts upstream of or within, IMP PMID:16807365
- Ube2q1 (ubiquitin-conjugating enzyme E2Q family member 1): acts upstream of or within, IMP PMID:23108111
- Pou4f1 (POU domain, class 4, transcription factor 1): acts upstream of or within, IMP PMID:8876243; IMP PMID:8955272
- App (amyloid beta precursor protein): acts upstream of or within, IGI with Aplp2 PMID:9461064
